SEBOX (SEBOX homeobox)
Homo sapiens, ChEA3 tissue library, lymphatic

Content: genes co-expressed with the factor in samples of this tissue

Co-expressed genes (300):
PHACTR2P1, RP11-570L14.1, AC004953.1, RP11-266I3.1, FARP2, RP11-597D13.7, RP3-453I5.2, RUBCN, AC063976.7, RP13-130D24.1, AKR1B10P2, PTK6, RPL7AP10, MTCO2P2, CTA-276O3.4, RP11-188C12.2, RP11-492D6.3, PANO1, RP11-322D14.1, RP11-109N23.5, AC013444.1, HEATR6, RP11-253I19.4, LRRC18, RP11-44D5.1,
RP11-201O14.2, TPM4P1, CTB-20D2.1, RP11-712B9.6, PABPC1P1, AC011742.3, NDE1, AL132640.1, REL, ODCP, MAS1, ARHGAP42P5, SPEN, RP11-386I23.1, VRTN, RP11-478C6.4, AC107081.1, SH2D6, PNPLA5, AC131263.1, RP11-30L15.4, CDH10, ZIK1P1, NFKB1, AMD1P4,
ABCB11, SIPA1L1, EBAG9P1, RBMY2FP, RP5-1049G16.4, OR6K1P, CYP2B7P, AC073657.1, CLDN20, AK3P3, VWA7, EREG, PROSER3, AL365202.1, OR52U1P, AC004824.1, AC004824.2, NAP1L6P, GJD4, RP5-1000K24.2, COX7CP1, RP11-46H11.2, ZNF562, AF111168.1, OPRM1,
AC092933.4, MGAT4EP, CA6, UGT8, PTH2R, RP3-425C14.6, MTRNR2L7, RP11-792A8.3, CFL1P1, ASB14, CTC-454I21.3, ZNF175, NONOP2, RAB5CP1, RPS17P5, P2RX3, RP11-383J24.2, TNFAIP6, AC007347.1, SPATA1, RP11-531F16.3, SMTNL1, KMT2A, LHX4, PRSS40A,
GJB2, AL590762.11, CIBAR2, MYH7B, EP300, RP1-223H12.5, SLC60A1, AC010522.1, RP1-27O5.3, ARRDC5, RP11-428G5.7, STC1, NYAP2, RPL21P123, CH17-60O17.11, IGHVII-44-2D, NPAP1P2, CCDC62, RP11-182I10.1, ZNF416, AC008686.1, IL1B, VSX1, SNRPGP4, TMEM105,
AKAP11, ZNF284, PSMD10P1, RP11-493G17.4, CFAP206, IZUMO2, TMPPE, RP11-114G11.3, USP24, MTATP8P2, HLA-DPA2, MAP3K15, RP11-766H1.1, KRR1P1, AC005086.1, RP11-491H9.4, DPF1, RTBDN, FRMD7, BTBD18, FTLP10, ZBTB21, SRSF12, CD44, BNIP3P28,
HIVEP2, MTRNR2L5, LRRC37A5P, PIWIL3, RP11-462B18.1, KDM7A, AKR1D1, AL353662.1, TRAJ4, MTCO3P21, AC013429.5, RP11-1113L8.6, ASB4, AANAT, PLEKHD1, ART1, TRPV3, TNRC6B, ALOX12P2, HEXIM2, CTBP2P4, USP9YP3, RAPGEF1, RP11-300D11.3, RP11-383F6.1,
RP11-49E18.1, MOBP, BBIP1, AL596220.1, ADAM28, CYP4F8, RP11-730A19.5, IGKV3D-7, COA1, GDPD4, MEIOC, AL645728.1, SDHDP2, SRARP, SLC28A2, TUBB4BP2, ZNF506, BNIP3P27, TUBA4B, RP11-603J24.9, LL0XNC01-37G1.2, RP11-231P20.6, SESN3, HMGN1P36, RLIMP1,
RP11-883G10.1, FAM9B, RBBP8P1, RP11-368M16.3, HIGD1AP1, RP1-272E8.1, TRAJ30, PABPC1P3, RP11-15P13.1, MEGF11, RP11-417N10.5, C10orf55, RP11-62J1.3, RP11-829H16.5, STAC2, FLJ42102, KRT8P34, RPL23AP35, FAM193A, PRMT8, CTC-435M10.3, RP11-1109M24.14, RPL7P41, RP11-668G10.2, ZNF157,
RPS3P2, YWHAQP5, RGS17P1, UPF3AP3, PNLIPP1, TRAJ17, OTUD4, AP1S3, MIPEPP1, RPL34P6, IGLVV-58, KLF3P1, AC074141.3, FAM221B, OR8S1, ANKRD45, IFNA5, RP11-358L22.2, IGKV1D-16, ARFGEF2, IL1RN, RP11-403N16.5, REDIC1, CATSPERG, THAP12P6,
SETP6, RPS12P15, RP11-142L1.3, SLC6A16, HYAL4, ATP6V0A2, RP5-862P8.3, RP11-99A14.1, AMT, SYNGR2, RP11-109M19.4, FAM228A, RP11-2I17.1, RPS20P15, RP11-544M22.3, NDUFA8P1, NDUFB8P2, PTBP1P, OR7A5, CEACAM22P, ARHGAP19-SLIT1, FAM86LP, SUN3, ADAMTS9, NECTIN4-AS1,
CTA-246H3.11, GSTT4, RP4-673D20.5, RP11-77H9.1, AC016894.1, GDNF, LTV1P1, RP11-166O4.4, GAPDHP62, ARID5B, AP000662.9, MTNR1B, RPL26P35, RP11-333E13.2, TBX4, KLF4P1, AP001258.5, CYCSP32, AC062016.2, PRORY, AC009263.2, ZFP42, MYL12BP2, RP11-77K12.7, GS1-124K5.10
